Set: PMC4445815-13073 2015 167 MOESM3 ESM.xlsx-SOAPfuse - ENCODE-up Gene
Species: Homo sapiens
Database: Enrichr library Rummagene signatures
Study: PMC4445815
Set type: gene sets mined from supplementary tables of open-access papers
Resource: https://rummagene.com/

Labelled up (69):
- ABCA5 (ATP binding cassette subfamily A member 5)
- ADAMTS19 (ADAM metallopeptidase with thrombospondin type 1 motif 19)
- ADSL (adenylosuccinate lyase)
- AKAP8L (A-kinase anchoring protein 8 like)
- ARFGEF2 (ARF guanine nucleotide exchange factor 2)
- ASL (argininosuccinate lyase)
- ATXN7L3 (ataxin 7 like 3)
- BCAS3 (BCAS3 microtubule associated cell migration factor)
- BMERB1 (bMERB domain containing 1)
- CCDC159 (coiled-coil domain containing 159)
- CHCHD2 (coiled-coil-helix-coiled-coil-helix domain containing 2)
- CHCHD2P9 (coiled-coil-helix-coiled-coil-helix domain containing 2 pseudogene 9)
- CIRBP (cold inducible RNA binding protein)
- COQ8B (coenzyme Q8B)
- CRELD1 (CRELD disulfide isomerase 1)
- CRIP2 (cysteine rich protein 2)
- DDX5 (DEAD-box helicase 5)
- DHRS1 (dehydrogenase/reductase 1)
- DPM2 (dolichyl-phosphate mannosyltransferase subunit 2, regulatory)
- EEF1D (eukaryotic translation elongation factor 1 delta)
- ERBB2 (erb-b2 receptor tyrosine kinase 2)
- ESR1 (estrogen receptor 1)
- FBXL19 (F-box and leucine rich repeat protein 19)
- FBXL8 (F-box and leucine rich repeat protein 8)
- GCN1 (GCN1 activator of EIF2AK4)
- GPBP1L1 (GC-rich promoter binding protein 1 like 1)
- HACL1 (2-hydroxyacyl-CoA lyase 1)
- HARS2 (histidyl-tRNA synthetase 2, mitochondrial)
- HEPHL1 (hephaestin like 1)
- HSF4 (heat shock transcription factor 4)
- ICA1L (islet cell autoantigen 1 like)
- IL17RC (interleukin 17 receptor C)
- LMAN2 (lectin, mannose binding 2)
- MFGE8 (milk fat globule EGF and factor V/VIII domain containing)
- MTAP (methylthioadenosine phosphorylase)
- MYO6 (myosin VI)
- MYO9B (myosin IXB)
- NELFA (negative elongation factor complex member A)
- NOP9 (NOP9 nucleolar protein)
- NSUN4 (NOP2/Sun RNA methyltransferase 4)
- NUDT14 (nudix hydrolase 14)
- OTUD6B (OTU deubiquitinase 6B)
- PAPOLA (poly(A) polymerase alpha)
- PDE8A (phosphodiesterase 8A)
- PLCG1 (phospholipase C gamma 1)
- REX1BD (required for excision 1-B domain containing)
- RPS6KB1 (ribosomal protein S6 kinase B1)
- RSBN1 (round spermatid basic protein 1)
- SCNN1A (sodium channel epithelial 1 subunit alpha)
- SF3A2 (splicing factor 3a subunit 2)
- SLC25A24 (solute carrier family 25 member 24)
- SLC33A2 (solute carrier family 33 member 2)
- SMARCA4 (SWI/SNF related BAF chromatin remodeling complex subunit ATPase 4)
- SMG5 (SMG5 nonsense mediated mRNA decay factor)
- STYXL1 (serine/threonine/tyrosine interacting like 1)
- SULF2 (sulfatase 2)
- SYTL2 (synaptotagmin like 2)
- TAF4 (TATA-box binding protein associated factor 4)
- TANC2 (tetratricopeptide repeat, ankyrin repeat and coiled-coil containing 2)
- TBL1XR1 (TBL1X/Y related 1)
- TCF25 (TCF25 ribosome quality control complex subunit)
- TNFRSF12A (TNF receptor superfamily member 12A)
- TNPO2 (transportin 2)
- TPD52L2 (TPD52 like 2)
- TUBGCP2 (tubulin gamma complex component 2)
- UBA2 (ubiquitin like modifier activating enzyme 2)
- VAV3 (vav guanine nucleotide exchange factor 3)
- VAX2 (ventral anterior homeobox 2)
- YWHAB (tyrosine 3-monooxygenase/tryptophan 5-monooxygenase activation protein beta)
